Organism: Homo sapiens
Source: Harmonizome
Gene-disease associations sourced from curated repositories, GWAS catalogues, animal models and the scientific literature

## Porphyric Polyneuropathy
Genes: HMBS

## Recurrent Mouth Ulcers
Genes: IL10, IL1B, IL6, TNF

## Colon Mucosa-Associated Lymphoid Tissue Lymphoma
Genes: IGH, MALT1

## Complement Factor B Deficiency
Genes: CFB, CYP21A2

## Drug-Induced Immune Thrombocytopenia
Genes: EMP1, GP9, PRB2

## Spondylosis
An bone structure disease that involves degeneration between vertebra located_in vertebral column. (Human Disease Ontology, DOID_2247)
Genes: CHDH, KL, KRT7, TNF, VDR, WRN

## Idiopathic Cd4 Lymphocytopenia
Genes: IL7

## Metaphyseal Anadysplasia
Genes: MMP13, MMP9

## Nephrogenic Rest, Intralobar
Genes: WT1

## Refractory Sarcoma
Genes: ADAM17

## Campylobacter Jejuni Infection
Genes: CD14, HLA-DQB1, IRF6, TLR4

## Acute Hypoxemic Respiratory Failure
Genes: ABO, CAT

## Severe Alcohol Dependence
Genes: CAMK2A, CNR1, SLC6A4

## Abnormality Of The First Metatarsal Bone
An anomaly of the first metatarsal bone. (Human Phenotype Ontology, HP_0010054)
Genes: ACVR1

## Benign Lymphoproliferative Disorder
Genes: NOTCH4

## Refractory Bladder Carcinoma
Genes: STMN1

## Vascular Parkinsonism
Genes: SLC6A3

## Aortic Intramural Haematoma
Genes: SMUG1

## Glutamate-Cysteine Ligase Deficiency
Genes: GCLC, GSR, GSS

## Striate Palmoplantar Keratoderma
Genes: DSG1, DSP, IVL, KRT1, KRT5

## Thymic Cyst
Genes: WNT4

## Desmoplastic Infantile Astrocytoma And Ganglioglioma
Genes: TP53

## Inherited Disorder Of Keratinization
Genes: FLG

## Caudal Dysplasia Syndrome
Genes: FUZ, VANGL1

## Choroiditis
Genes: PLXNA2, VEGFA

## Pallidopontonigral Degeneration
Genes: ACHE, MAPT, TARDBP, TREM2

## Staphylococcal Pneumonia
Genes: EGFR, FN1, STAT3, TNFRSF1A

## Pericardial Mesothelioma
Genes: CSF3

## Testicular Microlithiasis
The deposition of calcium phosphate microliths within the seminiferous tubules. (Human Phenotype Ontology, HP_0012215)
Genes: BMP7, BRD2, GALNT3, KRT18, LHB, PTEN

## Vertebral Chordoma
Genes: AKT1, EGFR, SMAD3, TBX1, YBX1


Collection: DisGeNET Gene-Disease Associations
